Organism: Schizosaccharomyces pombe
Source: PomBase single-locus phenotype annotations

Genes whose perturbation gives this phenotype (1):
- rhp18 (postreplication repair E3 ubiquitin-protein ligase): rhp18-40 (unknown, Not assayed or wild type, reporter gene assay) PMID:17277362; rhp18-1 (amino_acid_mutation, Not assayed or wild type, reporter gene assay) PMID:17277362

Further genes annotated to more specific terms (10):
rad9, pol4, eso1, ubc13, rad8, rev3, kpa1, mms2, pcn1, rev1

Phenotype: abnormal error-prone translesion synthesis
A cell phenotype observed in the vegetative growth phase of the life cycle in which error-prone translesion synthesis is abnormal. Error-prone translesion synthesis a DNA repair process that results in the conversion of DNA-damage induced single-stranded gaps into large molecular weight DNA after replication.
Identifier: FYPO:0003892
Synonyms: abnormal error-prone translesion synthesis during vegetative growth
Parent terms: is a abnormal cellular process during vegetative growth
Child terms with annotated genes: abolished incorporation of ATP opposite 8-oxo-dG (1); increased error-prone translesion synthesis (1); decreased error-prone translesion synthesis of pyrimidine-pyrimidone 6-4 photoproducts (8); abolished error-prone translesion synthesis of pyrimidine-pyrimidone 6-4 photoproducts (2)
